Organism: Homo sapiens
Source: CellMarker 2.0
Tissue: Brain
Condition: normal

Marker genes (2):
- NR4A2 (nuclear receptor subfamily 4 group A member 2): review (PMID 31618633)
- DBX1 (developing brain homeobox 1): review (PMID 31618633)

Cell type: Subplate neuron, Brain
Papers: Evolutionary Gain of Dbx1 Expression Drives Subplate Identity in the Cerebral Cortex. Cell reports 2019 (PMID 31618633)
